# nucleotide-excision repair involved in interstrand cross-link repair

Organism: Homo sapiens
Source: Gene Ontology annotations
Aspect: biological process
Evidence codes: IBA biological aspect of ancestor; IDA direct assay

Any nucleotide-excision repair that is involved in interstrand cross-link repair.

Genes annotated directly (2):
- ERCC4 (ERCC excision repair 4, endonuclease catalytic subunit): involved in, IDA PMID:32034146; IBA
- XPA (XPA, DNA damage recognition and repair factor): involved in, IBA

Identifier: GO:1901255
Synonyms: NER involved in ICL repair; NER involved in interstrand cross-link repair; nucleotide-excision repair involved in ICL repair
Parent terms: is a nucleotide-excision repair; part of interstrand cross-link repair
